# Fanconi anemia complementation group Q

Organism: Homo sapiens
Source: GenCC gene-disease validity submissions

Genes (1):
- ERCC4 (ERCC excision repair 4, endonuclease catalytic subunit): moderate (autosomal recessive, Ambry Genetics); strong (autosomal recessive, Labcorp Genetics (formerly Invitae)) PMID:9580660 PMID:23623386; strong (autosomal recessive, G2P) PMID:3372781 PMID:8797827

Identifier: MONDO:0014108
